# H3K56ac_H1 (part 1 of 2)

Organism: Homo sapiens
Source: Harmonizome dataset Roadmap Epigenomics Histone Modification Site Profiles
Set type: histone modification site profile
Association: gene-histone modification site profile associations by modification of histone near gene in cell or tissue
Measurement: histone DNA-binding by ChIP-seq

Genes (4283):
MSL2, DSTYK, ZNF830, DUSP6, FAAP100, HMGCL, THAP6, MED1, PRMT2, MAD2L1, RBM27, UBE2D3, C19orf73, TRAF3IP2-AS1, PPIL4, TSPAN5, HELLS, DLST, CASC2, PPP1R3F, RPS12, MRPS16, HIRA, NT5DC1, ARK2C,
NIPSNAP3A, ZNF253, EID1, USP9X, RWDD2A, CDCA4, UHRF2, TBC1D2, STK40, PSMA7, SELL, ZNF274, ORC5, EZH1, DNAJC13, ZNF460, FOXRED1, EFCAB13, PET100, APEH, CLMB, ANK3, NDE1, IP6K2, SERBP1,
UBE3D, CNN3, FKBP3, FBXO28, RBM33, UPP1, ARHGEF12, CTDSPL2, TBC1D2B, INTS7, AP5M1, MDFI, ORMDL1, PTBP2, CFAP410, ZNF135, NRBP1, RIC8B, THG1L, RHEB, C1orf174, TRIM14, IGF2BP2, NSA2, SNORD58B,
GATD3, ZNF629, TMSB4Y, ZW10, SETX, ROCK1, GALNT16, SRSF3, GNA13, WNK3, RPLP0, GPATCH8, ZNF337, AKAP8, LOC100287944, SLC22A5, YWHAH, HERC6, RELA, BTBD10, PCBP4, MRPL43, GDI2, ASB7, ASTN1,
JPH2, CCDC66, PDCL, IKZF4, XPNPEP3, TMEM150A, TMEM169, ZNF524, TMEM138, COMMD7, NCK1, TEC, RNF26, ATP8A2, RNF139, THPO, ADH5, BCLAF1, SEM1, CAB39L, CNOT1, DAGLB, PRKRA, RASSF3, KBTBD3,
ABHD14A-ACY1, SPPL2A, PTCD2, ZNF791, SH3PXD2B, ERCC8, ADAT3, EME2, SNUPN, DNAJB6, FLCN, ARHGAP42, OXLD1, TATDN1, CEP170, HIKESHI, ARSK, CPVL, TMX2, TMEM120A, TMEM11, TASOR2, COMMD5, RTTN, SLC71A1,
CASKIN2, CLCN2, PLA2G12A, HSPE1, FNBP1L, ANKS1A, INAFM1, POLR2B, KCNN2, MYO9B, FARS2, STT3B, MAPKAP1, TTC28-AS1, FBXO11, TRNT1, PTTG1, TRIM9, APLP2, GAL3ST3, RPL10, EGLN3, SPTAN1, RPS19BP1, ZCCHC8,
JUN, CCS, MIGA2, FKBP5, FASTKD4, REEP4, IFT122, XPO4, PACC1, CBX3P2, COP1, SNX21, ZCCHC9, TFIP11, UBE2B, MRPL14, ECRG4, GMFB, HAGH, SLC38A6, SEPTIN10, ALG3, SAMD10, PEBP1, PPM1G,
FBXL13, TMEM131, PCBP1-AS1, ALDH2, ANKRD50, ANKRD29, USP34, PTGFRN, NUDT4, THAP2, NEO1, MTG1, C18ORF21, SNORD32A, SRSF9, USP43, ARF1, NUP85, GALNT17, GPATCH3, PPP6R2, UBXN6, SSB, CEP63, MRPL53,
GRM8, DHFR, TWF1, AHDC1, FGD1, MRPL48, FGD6, C11orf71, MRPL27, SRPK2, TAF1A, THAP5, NOL9, JKAMP, ZFTA, SIRT3, ACVR2A, PSMD5, PHLDA1, ORAI3, NDUFAF2, PITPNC1, HASPIN, PBRM1, ERAL1,
PKIA, SLC35F5, ESRRA, PFKFB4, KSR2, UTP20, ABCB10, PYM1, PDCD2, DCBLD2, ZNF589, PATJ, CYP2R1, DNTTIP2, SSR1, ADAM17, PRDM10, TBK1, COL25A1, AP3M1, BIRC2, THNSL1, RRAGC, SNRPD3, ZNF26,
SNORD58A, SLC2A13, CRLF2, PDE7A, PTPMT1, RUFY2, DLG4, PPP2R1B, LPP-AS2, CIART, RAB5IF, CLSTN3, CDO1, CCDC125, SLC35E3, FAM89B, POFUT4, SEC24A, KLHL18, ZNF445, CDC14A, MIR4651, CFAP298, RPUSD4, RIF1,
RNF169, COX5B, TRPV6, POLR3K, MED11, ATAD5, BSN, TRAPPC10, SH3RF1, RRP1, PRXL2B, B9D2, TRRAP, STX18, EIF3L, MVK, RDH10, ANKRD18B, SEPTIN2, TMEM42, ACTR8, MARK4, NDUFAF5, YWHAZ, ETV4,
NFX1, MSRB2, NEURL2, RAB12, VTI1B, SPDL1, CPT1C, DEK, EAPP, EEF1B2, GPC2, TUBD1, UBLCP1, SH3BP5L, ALG5, CDK13, N4BP2L2, MAP3K9, ARL16, NR6A1, LOC100507564, HERPUD2, LRRFIP1, ACAT2, CYFIP1,
GNL3, RBCK1, SF3B1, TUBB2B, TRIM37, G3BP1, ARRB1, CDON, ELP2, INTS6, DPYSL3, RNF187, CAP2, SDR39U1, RPL21, TEAD3, DPY19L1, IFT70B, TSLIG3A, C12orf60, MCM8, SDCBP, TRMT1L, NECTIN2, THRAP3,
AGL, ARL4A, LEPROTL1, ZNF655, FANCC, CLSPN, LYAR, TNFRSF11A, OXSR1, TRMT2A, PPID, KTN1-AS1, SNORD42A, PLK3, SRSF1, TMEM25, POU2AF3, DARS1, NBEA, MIR4738, ECEL1P2, DLG1, ABCG4, TRMT6, PANK3,
YBEY, KLC4, ERI2, LAMTOR1, CBX2, ZNF20, EIF3M, BOLA1, H3C6, AHSA2P, PHB2, SPRY4, TEX261, EMC6, KHSRP, BZW2, DDX11, NAA38, DCTN4, ZNF444, BRD9, TSPAN31, RHBDD1, ZMYND12, GATB,
RBBP5, ESR2, SCYL3, EEF1AKMT1, EIF4A1, MASTL, CCNT2, ZCCHC24, HYOU1, ADARB1, CA11, DNAJA2, KCTD7, CTDSP1, TSPYL1, POLH, TRAPPC2, ZNF780A, FBXL5, RNF145, FGD3, UBN1, MRS2, CCNK, MIR4289,
COBL, EIF3A, CT62, H2AC11, B3GNT2, EPN1, C11orf86, PDS5A, MAPK9, MREG, SETMAR, ATP5PF, CEP350, ADCK5, TRAPPC8, TMED2, WSCD1, TSN, PEX14, GPRC5C, PGM2L1, SOWAHC, TMEM179B, RBBP6, IMP4,
VAMP2, TMEM168, VPS26A, COG5, CCM2, RNU4ATAC, DOCK8-AS1, NOP53, ADK, OIP5, SRFBP1, JMJD6, CYBRD1, PRMT7, SNCA, ZCCHC2, SLC16A1, MARCHF3, PCOLCE2, UBE2QL1, MIR4523, ZFYVE16, CETN3, TSHZ2, ARHGAP22,
CCDC25, ABHD14B, IQSEC2, WDFY2, INTS5, NISCH, TOP3A, LHFPL6, ASH1L, H1-4, PALB2, AFDN, ZNF610, ELOF1, BTRC, EPHX4, PRKACB, ATF5, TK2, ATP8A1, C22orf23, RAPH1, TMEM38B, SLMAP, SMARCA4,
SMIM19, PPP2R1A, PRXL2A, ANKRD9, RNF138P1, POLA2, TIAM1, NDEL1, LCA5, OXR1, NAA50, SCAMP4, NT5C, HDAC6, SNPH, TUBGCP3, ZFP64, C22orf15, TOMM40, LOC728613, LOXL3, WWC2, MTPN, LINC00471, TTC39B,
WDR26, DBNL, MITD1, DYNC1I2, MAPK8IP3, C2orf76, MAN1B1, GSAP, HNRNPA2B1, POLR1H, EXTL2, MRPL57, XAB2, DRC9, SAMM50, TMEM128, DOCK2, GRK3, NINJ1, CKAP2L, GABPB2, LOC646762, ALDH3A2, UBE2J2, ORAI1,
TMEM219, BRAF, CC2D2B, POP4, UTP23, PPIL1, VENTX, ERCC1, RAB33B, LOC643339, LRRC28, PAXBP1, TMEM278, ABHD13, MRM3, WDR76, TDP1, EFNA4, TRIM23, FRY, MTRF1, SLC35D3, LSM4, GIN1, ANKHD1,
KMT2E, NVL, UFSP2, SNORA14B, HIGD2A, DNAJB9, PPIEL, MIR636, ZNF787, ZFP82, PLCXD1, ZNF43, ASAH2B, PDAP1, EPB41L4A, ZNF8, LMTK3, MIR4754, MTAP, GGCX, HDAC5, DDX49, DSTN, SCNM1, GPX1,
AP3B1, MMS22L, PIP4K2A, REV1, NDUFA7, MRPL58, WIPF1, KATNAL1, DDX55, TCAIM, UBE2N, MBLAC2, XPO7, PRDM15, C2CD5, PLPBP, CHCHD4, ZNF878, ELOB, EBP, DMXL1, RPRD2, TOMM70, RAD51D, CACNA2D1,
NINL, UGGT2, CYB5B, ZNF473, SLC44A3, VDAC2, B3GALT5-AS1, PPIC, XRRA1, NXN, TOB2, BMS1, ZBTB6, SETD2, LINC02875, GTF3C4, HMGN4, SLC30A7, PTPRG, IGSF9, GSR, MRPS23, ZFP91-CNTF, MIR92B, PSME3IP1,
VASP, GSTM4, BCDIN3D, FDXACB1, SAFB2, TOMM40L, MTCP1, LRRC1, TRIAP1, PLEKHB1, PPP1R3D, JMJD8, RNU11, HSPG2, BNC2, TGS1, SARS1, TOMM20L, CCDC93, MAP3K12, FARSB, ZNF318, DCLRE1B, RNF11, ERG28,
PKIB, LPAR2, ALKBH1, OSER1, ONECUT2, DYNLT1, CDC42EP1, KIF18B, UBIAD1, NUDC, SUCO, EPM2AIP1, FGFR4, ADPRM, ZNF490, SDHD, RNF217-AS1, SBK1, PWWP2A, MIR423, SNORA61, C15orf40, ZSCAN25, LOC100505715, TSC1,
PYCR1, PABPC1, ARMC5, CTF1, MIR3178, RNF32, RALGAPA1, MPHOSPH6, SIPA1, RRS1, HDLBP, CORO2A, DNAJC17, H4C16, OCIAD1, POLD4, FKBP8, ERMARD, SEC23B, GLOD4, PRDM6, ZBTB5, MIS12, AAMP, DMRTA1,
KHDC4, SAYSD1, ANO10, SNORA7A, ATF4, H1-2, CHN1, ZNF546, CDHR2, KLHL23, WDR87, MTA3, TNFRSF10B, TRAF1, KCNE3, SUB1, SSH3, SNORA21, RC3H2, APMAP, KLHL2, THRB, CALR, HDAC1, HDHD5-AS1,
EIF2D, MBOAT1, MAK16, LYN, MVB12A, ARID4B, C17orf58, WDR62, MEMO1, SLC25A15, PDCD11, GNL3L, KCTD13, ITSN2, PAPSS2, AIMP2, CDK2, APIP, COX4I1, CRELD1, IFNLR1, PCBP1, ATP6V1G1, STARD4, SP7,
RCOR1, SLC9A1, THOC1, THAP11, PIK3CA, LONRF1, LOC644656, DYNC1LI1, CDK19, SNF8, ACTA2, DCK, CDC42SE2, GTF2E1, ARIH2, PDE3B, SPRYD3, SMC6, ZNF48, PRPSAP1, REM2, LOC728752, ITPR2, HES6, ZNF207,
EFTUD2, MAD1L1, IFNAR1, RGL1, HNRNPR, TBL1XR1, PERP, ZNF326, OVCA2, ST7-OT4, ARPC1A, DHCR24, FBN2, CTR9, VAV3, KLHL17, RBBP4, WIPF2, C2orf69, MYL12B, MRPL39, NAP1L1, GNB1, NTPCR, C5orf22,
FBXO42, BMPR2, PHAF1, ST8SIA3, SNX13, TKFC, LEPROT, MYO10, GTSE1, FKBP1A-SDCBP2, MIR4449, TOX, MIR1538, WAPL, ZNF692, SREK1IP1, GNG12, TSPAN2, KCTD3, VPS13A, AVEN, PGRMC1, RNASEK-C17orf49, TSC22D2, SCN8A,
EMBP1, ANAPC4, PACS2, UTP3, NDUFV2, DYNLL2, NTAQ1, ZMPSTE24, DHX15, KTN1, ZNF35, CTBP1, ANAPC7, SKA3, RSPH4A, MEX3C, TMEM117, ZNF23, H2BC12, ARFGAP2, NUDCD1, ELP4, SEC11A, ARF6, UROS,
MTF2, MYO15B, RANBP9, NARS1, TTC23L, STK33, MRPL55, SUV39H2, PAK4, NBAS, WFDC2, DPP3, TSSK6, HMGCS1, ETFRF1, ARHGEF39, ASCC1, HVCN1, SEC61B, HDAC11, GANAB, CCDC87, FBLIM1, GOLGA2, MAGED2,
MIR638, TMEM209, SPAG5-AS1, SLC35G6, RAB19, TERF2IP, GALT, RBPJ, SNORD54, CBY1, USP21, KCTD17, TMEM116, TP53INP2, COA7, CNOT11, CGRRF1, REV3L, LINC00467, GALNT2, DDX50, MIR762, GPT2, FUBP1, PSMA6,
POLR3F, POLR2M, ATP5MC1, RNF32-DT, TPM2, DRAM1, DIPK1A, RIPK2, ZNF70, DENND3, LAMTOR5, MANEA, OVOL2, SLC39A10, SUCLG1, NKAIN4, LTN1, ZNF414, MSH2, BBIP1, SNORD59A, SFT2D2, PHF5A, SPTBN1, SLC25A21,
CACTIN, MCU, INTS2, NUDT4B, LOC100289511, NHLH2, CMTR2, NRDC, PIAS1, DPP8, RBM3, EXOSC9, DNAJC9-AS1, SRP14, MRPS15, ASPH, TMEM248, DCTD, CCDC86, HMGB1, TXN, FLJ22184, NUP50, NOCT, PRPF3,
ZNF786, C8orf82, SNORD50B, PLLP, GRB14, EIF6, NDUFS7, NPM3, DLGAP5, NT5M, SRP19, EMC8, SBF2, SPIN1, MAGOH, EIF4B, EIF2AK2, TPT1, CD151, ROCK2, HERPUD1, SMAP1, CEBPA, STK36, TDRD3,
LYSET, SPTSSA, CASD1, ORC6, RELCH, ZC2HC1C, OTUD6B, SAMTOR, MYCN, ZNF367, RAI14, LYPLA1, RPRM, CHERP, NAXE, DLG5, ZNF296, ENO2, NEFL, SQLE, ZWINT, NELFA, STX6, SNORA44, RPSA,
ARMC6, TRUB2, PCMTD2, GIPC2, ZBTB2, ZFYVE21, ZSCAN22, GRAMD1A, ZC3H15, SLC39A13, MIEF1, NPY1R, CRYBB2P1, PWP1, STIP1, ABT1, SIRT1, ACTR1B, KIF15, SNHG1, MAU2, MANBAL, KLHL3, CHEK2, CTDP1,
FLOT2, CHAMP1, NOD1, DNAAF19, PPAN-P2RY11, HERC4, DEGS1, RPL21P28, TMEM184C, AGO4, SLC33A2, SLC39A1, WDFY3, CENATAC, FAM120A, BRCA2, ZNF184, CCT6A, RPL30, SSBP1, QKI, BBS4, TMEM183A, MARCO, HELZ,
MAP2K5, RBM38, MIR4781, ITPKC, EXD2, POGLUT1, ZFYVE27, FBXO8, ECI2, CEP162, ANKRD13C, PI4KB, MTHFR, GSTP1, USP19, AGO2, PODNL1, LOC100499484, MRPL47, NCAPD2, LOC100288846, PIH1D2, VEZF1, RGS19, FLRT2,
NUBP1, FASTKD2, GATAD2A, MED17, G2E3, PTEN, FCSK, PRMT3, TIMM13, LYPLAL1, RCN2, SMG9, USP25, PRDX3, PSMD1, MARVELD3, SERPINB8, U2AF1, KXD1, KIF22, EIF4G2, TOMM7, ST13, RPE, PCM1,
MMP17, AP1AR, LENG1, TUBA1B, CDC27, TOMM6, DENR, DIAPH1, MAP3K8, PPP1R16B, GPR27, SLC38A9, SLC2A6, SLAIN2, PTMS, MIR4727, RPRD1B, SYNE4, CDC7, SNAPC5, CLPTM1L, HEMK1, DYNLL1, EFS, KHNYN,
NFKBIZ, SPNS1, TTLL4, PGAP1, VPS9D1, PKP2, LOC100506713, ST20-MTHFS, LENG9, SFSWAP, PARPBP, C15orf61, C2CD4D, ALKBH7, NFAT5, COPG1, ITSN1, MTNAP1, ACAD8, RPP38, CEP83, ZNF706, KIAA1143, SAP18, RNF181,
LOC100506746, ZC3H7A, E2F5, CNNM2, ZPR1, KCNS3, PDE6D, PRR13, CD47, PDCD10, PDPN, EIF2S3, ICMT, FBXO21, PPAT, FAS, LOH12CR2, TUT1, ZFP91, ACAD10, ARFGEF1, RBKS, SECISBP2, FBXL20, DENND4B,
PTGIS, ANKLE2, DRAM2, PSMC4, SNRPB2, MED8, MET, SCFD1, LDAH, PYGB, BATF2, TAF12, FUT1, SLC39A9, MPHOSPH10, SNORD86, P4HTM, WDR20, ABTB2, TJP2, NDUFAF8, TPX2, CDIN1, ATP5MG, PCGF3,
PLCB2, NDUFB1, NOL7, DUSP3, PPP2R5B, ARHGEF40, DNAL1, SMC2, CRAT, TRAPPC4, UBE2G2, MAP3K20, YTHDF2, GSTO1, RPL8, SC5D, ZDHHC6, SMYD4, AP4B1, KAZALD1, TCTA, USP49, MUM1, ZNF573, CHD8,
ARNT, ERLEC1, ABHD12B, HPSE2, RNF135, RNF170, SORCS1, CCN2, TRAF6, SNORD46, ALG1, ADAM9, COG8, KLHL27, LINS1, NAA35, ARHGEF9, PPM1H, APOBEC3C, ARL6, CLINT1, RRAGD, ACTN2, ATP5ME, NUCLEOLIN,
JDP2, ZDHHC14, DISP3, AGO3, DMAC2L, GFPT1, WDR89, ACBD6, AGAP11, ACYP2, PRKDC, TM9SF1, GGPS1, FAAH, TFDP1, INTS11, PCNX4, FAHD1, LAMTOR4, GTF3C5, PPP4R3B, LRRC58, PHPT1, DNAJC14, ZDHHC2,
UBAC2, PIP4K2C, CD2BP2, PFDN2, MCEE, MFSD11, JRKL, IDE, CDK5RAP2, MRPS2, RARS2, MIR1181, TMEM50B, FUNDC1, KNTC1, LYPD6, LNPK, TPGS1, BORCS7-ASMT, PIGN, DNMT1, CPSF2, SLC67A2, CHD2, HS1BP3,
RBM7, ZFPL1, OLA1, RDX, AATF, SCLY, EBAG9, HSDL2, DPY19L4, IWS1, SYK, HEXD, ADM2, MDH1, FNDC3A, SMIM13, RBP1, KCNG1, BDP1, ALMS1, MIR3655, KDM4C, TMUB2, MPC1, ACOX3,
TADA3, FBXL4, USP24, RBM14, ICE2, TMED10, TMTC2, SPAG5, PREP, SNRNP25, NOLC1, ACSS2, ANKRD13C-DT, VPS35L, KRIT1, ABCB6, SFMBT2, TNRC6B, HNRNPH3, CDC34, CPOX, MRPL34, PSMD13, DHX29, LASP1,
C1orf74, HYAL3, N4BP2L1, NSMCE2, PCGF1, GPM6A, ARHGAP12, LOC100506368, MXD3, TTLL12, ATXN7L2, RLIM, CHMP2A, FAXC, ZNF14, TMEM245, NAPEPLD, PSMA1, YIPF5, LOC389247, KAT5, CCNT1, ACP6, DIMT1, CD300C,
AURKB, SCMH1, IFT22, ASAH1, BLOC1S5, CDC5L, AFMID, ANKZF1, C9orf78, THYN1, ACOXL, KDM3B, HLCS, ANKRA2, EXOC8, H4C13, PTPN23, PPP4R2, MIR4470, NEK9, FRAT1, MYNN, C11orf58, ENTPD6, CBX3,
ASAP1, CXCL5, LINC03042, EIF1, NAA80, LIPT1, SEC22C, DBT, RASSF9, MZT2A, CAMKK1, SGK3, CRTC2, SNORD76, ANKRD28, RNASEH2C, USP31, NHLRC3, SLC52A2, YIPF3, ANKS3, ARMC1, ST6GALNAC3, FANCD2, CYB5D1,
ATP6V1E1, FANCM, COXFA4, ZBTB10, BKGD, SEH1L, APTX, SLC25A17, NLK, USP1, DOK5, PHF10, TRIP6, LNPEP, ASB16-AS1, MCM4, H2BC21, FDFT1, SPIDR, SLC12A2, FANCA, UTP15, RAD9A, BIRC5, BHLHE40,
LOC100507217, FAM234A, UCHL3, ERC1, ATG9A, UGCG, SHC3, FANCI, AXL, LIG3, SREBF2, ZC3H6, MAVS, KDM2B, TMED1, PKN2, COL4A1, OGFOD3, AKAP9, APAF1, PITPNM1, RETREG3, SNORD15A, LIG4, YTHDF3,
KIN, DNAJA1, FAM174C, PIGM, ABI2, FAM151B, SUPT4H1, SNTG2, AP1G1, PIK3R3, WASF1, EWSR1, UPF3A, APOM, PTMA, DHX8, RBX1, TMEM38A, SAP30, CEP78, AGBL3, PALD1, UBE2T, SPAST, COA1,
GNG5, SLC6A15, SELENOI, TTLL5, XPOT, DIP2B, COMMD4, ZC3H12C, ARIH1, DBI, JPH1, BUD23, POLE, DOC2B, ARHGEF11, ADAM15, STK11IP, CEACAM1, TMEM198B, GOT1, CMC4, TMEM167A, PCBD2, LRRC40, GALNT3,
PAM, ITGAV, DNM2, CDC25A, ANKRD13A, RNPEP, SORD, OR1N2, STAG1, GATD1, ZBED5, MTMR9, TUBGCP5, ARID4A, D2HGDH, NIPAL1, ZNF564, BRAP, SP4, GMPR2, ADCY6, CMC2, BLCAP, CNNM4, BCAS2,
TSPYL3, MBTPS1, SASS6, FECH, CTSC, SMOC2, ZNF561, SNX24, GLT8D1, TBCC, SS18L1, UBE2C, ZNF880, TAGLN, EIF3G, RNASEK, JAG1, TRIO, RAB2A, MIR3936HG, SFXN2, ATP6V1D, NDUFB9, H2BC11, CDC42EP3,
USP22, EMC3, F2RL1, OSTF1, CENPH, SLC25A6, RBM26, NCBP2, NAA15, ETNK1, BABAM2, CLCN6, METTL23, UBAC1, ATP5MK, ZNF614, PPP3CB, GRWD1, FGFR1OP2, GEMIN5, PHF6, YIF1A, METTL25, CNMD, DNAJA3,
LYRM2, DNAJC10, TIMCC, ACIN1, SNORD108, MSMO1, CARMIL3, YME1L1, FSBP, COG1, CYP51A1, MROH8, MUL1, SSNA1, ANKRD52, LEPR, MGST3, ST8SIA1, CNRIP1, YY1AP1, PPP2CA, PLAU, AP3S1, ATP5IF1, SNORA13,
CCT2, ENAH, SNRNP200, NUDT8, WHAMM, LIMD1, FKBP1A, DSE, ZBED10P, NDUFAF1, HSPE1-MOB4, IFT88, RANBP1, WWP2, MIR611, APH1B, TELO2, GPC4, AKR1A1, CHCHD7, MED6, MIX23, ZNF271P, SUPT3H, TXNL4A,
ZNF254, TYW2, GTF2IRD1, ATP2A2, GTPBP8, CACNB1, ADCK1, TRAF3, OLFM2, ATP5MC3, RAD51B, ATP5MC2, DTNB, MRPL1, MACO1, GORAB, FAABTP, INIP, MRPL37, NCOA3, ZNF790, LOC100131655, SELENOF, TFG, MIB1,
ZNF426, EEF1G, C16orf95, RUVBL2, TSACC, STK11, PPP2R5E, PKD2, MCMBP, SOCS1, BLTP2, MBD4, H2BC26, TUBA1C, PPM1B, ZDHHC7, CERS5, SLC7A6, HCFC2, HSD11B1L, MTO1, GBA1LP, NIP7, RANGRF, KDM6A,
NUDT16L1, ZNF92, GEMIN8P4, SLC36A4, SLC33A1, KMT2A, AGPAT2, KLLN, APRT, CCNJL, GMPPB, HTR7P1, MERTK, SLC30A5, EIF2B5, RMP64, OPA1, EMID1, LOC100130691, NBR1, GOSR1, ZNF276, CDNF, TTC41P, FUCA2,
MRPS24, CSTF1, PRPF38B, PHYKPL, HELQ, IFT52, BCL7B, PPCS, KCTD20, NUDT16, TMC4, NPC1, TRMT44, KCNQ2, GBX2, CREBBP, PALM2AKAP2, TMEM94, ATG10, HMMR, C7orf25, RGS17, SHOC2, NQO1, MIS18A,
VEZT, HDHD2, ZNF793, NOVA2, SLC37A2, ATP5F1C, EXOSC6, TMPPE, PMEL, CCNG2, UACA, CDS1, SOD2, ACER3, LMO4, H2AC14, UBALD1, TUT7, TMEM123, MAPKBP1, TGFA, TUBB3, TTF2, PRPF4, TRPC4,
COQ5, TRIM52, COX11, SPA17, ABHD18, DGLUCY, SLX4IP, ARHGAP21, C1QTNF4, SOX2, FLVCR1, FASTKD1, UFSP1, MELK, PRIMPOL, HNRNPA1, ALAS1, UBFD1, ARHGEF10, TMEM106B, TRPM7, SLC19A2, NUP160, CCDC28B, SHLD2,
FNBP4, LAD1, ZNF71, BRK1, SNRPC, C9orf85, CDH11, HNRNPM, PRTFDC1, NUP210, CCDC97, EIF5B, TIMM9, NMRK2, WDR83, REXO4, TTC9, H2AZ2, RICTOR, SMG7-AS1, PIGV, TIMM17A, LMBR1L, ETF1, CHST13,
TIMM8B, PIBF1, PSMD14, TM9SF2, NAB1, RUFY1, ADGRA3, PFKL, RAVER2, VDAC3, TRIR, POU2F1, HECTD1, LYSMD1, FKRP, SHISAL2A, SMG6, RAD54B, CEP57, SEC24B, GAS2L3, HDAC3, PJA2, NXPH2, CMBL,
ZDHHC3, EBPL, BRD3OS, CPSF4, ANXA7, STMN1, UBL7, MMAB, CNTLN, MAN2B1, NFATC3, GALNT11, VPS37C, ZNF93, GALNT7, CCDC82, CDC42SE1, DPP9, USF2, ACACA, ZNF33B, PCYT1A, TADA2A, SMAD4, F3,
ANAPC2, BMP2K, ZNF267, IMMP1L, H4C8, GRHPR, PROSER3, ACBD5, ARL6IP6, TTLL6, RAB35, SLC25A3, LMTK2, NDUFB10, L2HGDH, WDR35, VAMP4, ACY1, S100A13, TRMO, AMZ2, OST4, MBD5, FBXL19, GDAP2,
CARF, MSH3, LUZP6, PRKCI, BMAL2, NCOR1, TXNDC11, CCDC122, TMEM8B, SNORD25, RAB4B, GLO1, LLPH, NODAL, UGDH, QTRT1, KIF24, RIC8A, SVIL, CLYBL, DZANK1, AP1S2, P2RY1, EME1, CTNS,
NOL11, PCIF1, TBP, TAF2, CISD2, ARID3B, ZNF79, STAT3, AHI1, C21orf58, WFIKKN1, BTD, GSK3B, SNORA26, NOPCHAP1, HBP1, SNX33, MRPS5, COMMD10, ZNF684, LOC339874, ZNF410, BCL9, SMYD2, RPP38-DT,
CECR3, NADK2, AEN, NAT10, DHRS7B, PRKRIP1, TXLNA, SLC26A11, TCP1, OSBP2, SENP1, ENC1, BIN1, CAMTA1, SPSB1, DNAJC28, MTURN, METAP1, CAV1, MED26, PPP1R7, PTTG1IP, BCL2L11, EPC2, CARM1,
ZNF724, NUP43, FBXL3, TAF4, FBXW11, GABRB3, YJU2, SLC25A51, ZNF674, VTI1A, HMGN1, RPIA, PTCD1, MORN1, RFXANK, ARCN1, ADSS1, KCTD2, SNX16, BRIP1, PLA2G6, SEC31A, NDFIP2, ZNF844, UBE2M,
TFAP4, FBXL18, AMDHD1, COX20, RTF1, PSENEN, CLASP1, HS2ST1, TENT2, SGCE, ZNF622, CCT4, HAUS6, ABCE1, FAM117B, HSPA13, UBE2Q1, LRRCC1, ZNF536, MRPS34, TASOR, LRIG2, TECPR1, RNASEH2A, MLEC,
SMC4, UFC1, UTP6, MMAA, RHOF, SELENOO, MYL6B, HMGB2, CEP41, UQCRC2, CCDC169, HMOX1, MBNL1, UBE2K, UQCRC1, METAP2, CCNF, TMX2-CTNND1, RFX3, PRMT2IP, B3GNT7, RBM8A, WDPCP, GNB2, ZNF571,
SMCHD1, NCAPG2, ARPC4-TTLL3, RHBDF2, WDR3, EDEM1, SLC44A1, POLG2, HRH2, PGRMC2, RBFA, PCCA, RDH14, ZNF721, CERS6, LRWD1, PCNP, PIAS3, PCLO, NHSL3, RBM12B-AS1, RNF40, PRPF39, CMTM6, MFSD2A,
RPRD1A, PFKM, SACM1L, PFN4, AURKA, RIOK1, NOC4L, LDAF1, ELP3, WDR75, IK, AFF1, SPATA24, RAN, RNMT, SNORD26, CCNH, SLC35E1, MYLK-AS1, ZNF670, PRKAB2, KCTD5, CNOT4, PMPCA, PSAP
